Set: HUH-7
Species: Homo sapiens
Database: Harmonizome dataset COSMIC Cell Line Gene Mutation Profiles
Description: HuH-7 is a well differentiated hepatocyte derived cellular carcinoma cell line that was originally taken from a liver tumor in a 57-year-old Japanese male in 1982. The line was established by Nakabayshi, H. and Sato, J. HuH-7 is an immortal cell line of epithelial-like tumorigenic cells. It usually grow in 2D monolayers. (Experimental Factor Ontology, EFO_0005384)
Set type: cell line
Association: gene-cell line associations by mutation of gene in cell line
Measurement: gene mutation by data aggregation

Genes (603):
ABCA12, ABCA7, ABCB5, ABI1, ACAN, ACSS1, ADAM18, ADAMTS13, ADAMTSL3, ADCY2, ADGRB2, ADGRV1, ADRB3, AFAP1L1, AHNAK2, AKAP13, ALK, ALS2CL, AMER1, ANKRD11, ANKRD20A4P, ANO3, ANO7, ANO8, ANTXR2,
APBA1, APOO, AQP8, ARHGEF17, ATL3, ATOSA, ATP6V0A2, ATXN2, BAZ2B, BBX, BCKDHB, BICD2, BMP2KL, BOLL, C20orf204, CACNA2D4, CAD, CALD1, CAPN1, CAPN11, CARD9, CASP8AP2, CCDC68, CCKAR, CCL26,
CCSER1, CDC123, CDH15, CDHR5, CDKL4, CDON, CEACAM5, CECR2, CEMIP2, CEP162, CFAP46, CHD6, CHGB, CHL1, CHPF2, CIMIP4, CKAP5, CNTN6, CNTNAP2, COL1A2, COL4A5, COL6A2, COQ8B, COX15, CPA4,
CPED1, CPNE2, CR1L, CR2, CRIP3, CRLF1, CRYBG1, CRYBG2, CSMD2, CTNNA3, CUBN, CYB5R5, CYLD, CYP21A2, CYP2A7, CYP2C19, DAPK3, DCHS2, DCX, DDX19A, DENND1C, DENND3, DEPDC1, DHRS2, DIAPH3,
DIDO1, DIP2B, DNAAF5, DNAH11, DNAH14, DNAH17, DNAH2, DNAH8, DNAH9, DNAJA4, DOCK3, DOCK4, DOCK9, DPP10, DTNB, DUOX1, DUSP29, DYDC1, DYNC2H1, DYNC2I1, EFHB, EGFLAM, ELOA, ELP3, EMILIN2,
ENTPD3, ENTREP1, EPHA7, EPHA8, EPHB6, EPN3, ERF, ESYT1, ETNK2, EXTL1, EYA3, EYS, FABP7, FAM120B, FAM13B, FAM32A, FAM90A20, FAM91A1, FANCC, FANCD2, FASN, FBRS, FCGBP, FCHO1, FCN1,
FCN2, FCSK, FER, FGFR1, FGFR4, FIGN, FLG, FLII, FMN2, FOXP1, FPR3, FRG2C, FRY, FTL, GAD2, GAL3ST4, GEMIN4, GET4, GGT5, GIMAP5, GIT2, GNE, GOLGA3, GOLGA8IP, GOT1,
GPD1L, GPR180, GRIK5, GRIN3A, GRK1, GRK7, GRM7, GSDMD, GSX2, GTPBP3, H1-6, H2BC11, H2BC17, HDAC7, HDAC9, HDGFL1, HELZ, HELZ2, HFE, HIPK4, HIRA, HLA-C, HOGA1, HPS6, HPSE,
HPSE2, HS3ST1, HYDIN, IFI6, IFNA1, IGSF21, IL17RD, IMPA1, IMPG2, INSR, INTS11, INTS5, IP6K3, IQCE, IQSEC3, ISL2, ITCH, ITGA1, ITGA3, ITPR2, ITPR3, KALRN, KAT6A, KCNG3, KCNH2,
KCNK4, KCNT1, KCTD19, KDM3A, KEL, KIAA0586, KIAA1586, KIAA1671, KIF14, KIF20B, KIF21A, KIF26B, KIF6, KIFC2, KLHDC10, KLHL14, KLHL40, KLHL5, KMT2C, KMT2D, KNDC1, KRT33A, KRT6A, KRT74, KRT75,
KRTAP4-16, LCTL, LHFPL3, LHFPL5, LIAS, LILRA1, LILRA3, LIN7C, LINGO1, LLGL2, LOC81691, LPO, LRBA, LRCH3, LRP1B, LRRC34, LRRC66, LRRIQ3, LRRK1, LRRTM1, LTBP4, LZTS3, M6PR, MACF1, MAD2L2,
MAGEC1, MANF, MAP2, MAP4K5, MAPK11, MARCHF11, MAX, MCM4, MCM9, MCTP2, MITF, MKI67, MKLN1, MMP9, MPHOSPH10, MPZL2, MRS2, MS4A14, MSLNL, MTCH2, MTCL1, MTERF3, MTHFS, MTIF2, MUC12,
MUC16, MUC17, MUC4, MYBPC2, MYH1, MYH2, MYH3, MYH9, MYLK, MYO15A, MYO3A, MYOF, MYOG, MYRIP, NACA, NCKAP1L, NDST1, NEB, NEFH, NEK11, NELL2, NF1, NFKBIB, NID1, NINL,
NIPSNAP1, NKRF, NLRP7, NLRX1, NOL10, NOMO1, NOTCH4, NOX3, NPAS3, NPHP1, NR1H4, NSUN5P2, NT5C1B, NTM, NUDCD1, NUTM2A, NUTM2D, NXPE3, OBSCN, OCA2, OR10X1, OR2T4, OR4C6, OR56A4, OR5A1,
OR8I2, ORC4, OS9, OTOGL, PAN3, PAPPA2, PARG, PARP4, PCDHGA5, PCDHGB1, PCLO, PCSK1, PDGFRL, PDZD2, PDZRN4, PELI2, PES1, PEX11A, PEX14, PGAP6, PGR, PHETA1, PHLPP1, PI4K2A, PIEZO1,
PIEZO2, PIK3C2G, PIWIL1, PLCL2, PLEKHH3, PLEKHJ1, PLPP4, PLXNA1, PNPT1, POLD3, POLR1B, POLR3B, POLRMT, POR, POTEA, POTEF, POU3F3, POU4F2, PPHLN1, PREP, PRKCI, PRMT5, PROZ, PRPF40A, PRR11,
PRR12, PRR16, PRRC2C, PRUNE2, PRX, PSMA1, PSMD2, PTCHD3, PTGIS, PTGS2, PTPN23, PTPRC, PTPRN2, QRICH2, RABEP2, RAD23A, RAD54L2, RALGAPA1, RANBP17, RAPGEF1, RARS2, RASIP1, RBM42, RELT, REV1,
RFX7, RGS11, RINT1, RNF123, RNF139, RNF38, ROS1, RP1, RPA2, RPAP1, RPGRIP1L, RPH3A, RPL3L, RPL6, RRBP1, RUSC1, RYR3, SBF1, SCAPER, SCARF1, SCN5A, SDK1, SEC24D, SEC62, SEMA3A,
SEMG1, SERINC4, SEZ6, SFR1, SGCD, SH3TC1, SHPK, SIDT1, SIPA1L1, SLC12A8, SLC16A5, SLC17A6, SLC25A16, SLC28A1, SLC37A2, SLC38A8, SLC45A2, SLC49A3, SLC4A5, SLC9A4, SLCO4C1, SLIT3, SLITRK1, SLMAP, SLTM,
SNAP47, SOAT1, SOCS2, SOX30, SPATC1, SPEF2, SPRR2D, SPTB, SPTBN5, SSUH2, ST6GAL2, STAP1, STARD3, STARD9, STAT3, STRIP2, STXBP5L, STYK1, SUPT16H, SV2C, SVEP1, SYCP3, SYK, SYNE1, SYNE2,
SZT2, TAAR6, TACC2, TAF1, TANC1, TANC2, TAOK2, TARBP1, TAS1R1, TAS1R3, TAS2R13, TCERG1, TCTN2, TECTA, TERF2, TGM4, TGS1, THSD4, TIGD4, TIMMDC1, TMC5, TMEM145, TMEM150A, TMEM168, TMEM52B,
TMEM87B, TMOD1, TMT1A, TMTC4, TNC, TNFRSF8, TOM1L1, TOR1AIP2, TP53, TP53BP2, TPCN1, TPR, TPSAB1, TPTE, TRAK1, TRAM1L1, TRDN, TRMT2A, TRMU, TSEN54, TSHZ3, TTC9, TTN, TUBA1B, TULP4,
UBAC2, UBR5, UGGT1, UHRF2, UNC45A, UNC5D, USH2A, USP28, UTS2, VASN, VCPIP1, VNN1, VPS13A, VPS13B, VPS13D, VPS53, VSTM4, WDHD1, WDR17, WDR54, WDR62, WNK3, XAB2, XCL1, XRCC4,
XYLB, XYLT1, ZFC3H1, ZKSCAN2, ZMYM5, ZNF107, ZNF142, ZNF175, ZNF234, ZNF28, ZNF281, ZNF33A, ZNF423, ZNF43, ZNF440, ZNF473, ZNF524, ZNF525, ZNF540, ZNF544, ZNF57, ZNF585B, ZNF619, ZNF662, ZNF721,
ZNF729, ZNFX1, ZWILCH
